Organism: Homo sapiens
Source: MSigDB 2026.2.Hs, BioCarta pathways

Members (29):
AGT, AGTR2, CALM1, CALM2, CALM3, CDK5, F2, FYN, GNA11, GRB2, HRAS, JAK2, KNG1, MAP2K1, MAP2K2, MAPK1, MAPK14, MAPK3, MAPK8, PLCG1, PRKCA, PRKCB, PTK2B, RAF1, SHC1,
SOS1, STAT1, STAT3, STAT5A

Gene set: BIOCARTA_BIOPEPTIDES_PATHWAY
Bioactive Peptide Induced Signaling Pathway. Many different peptides act as signaling molecules, including the proinflammatory peptide bradykinin, the protease enzyme thrombin, and the blood pressure regulating peptide angiotensin. While these three proteins are distinct in their sequence and physiology, and act through different cell surface receptors, they share in a common class of cell surface receptors called G-protein coupled receptors (GPCRs). Other polypeptide ligands of GPCRs include vasopressin, oxytocin, somatostatin, neuropeptide Y, GnRH, leutinizing hormone, follicle stimulating hormone, parathyroid hormone, orexins, urotensin II, endorphins, enkephalins, and many others. GPCRs are a broad and diverse gene family that respond not only to peptide ligands but also small molecule neurotransmitters (acetylcholine, dopamine, serotonin and adrenaline), light, odorants, taste, lipids, nucleotides, and ions. The main signaling mechanism used by GPCRs is to interact with G-protein GTPase proteins coupled to downstream second messenger systems including intracellular calcium release and cAMP production. The intracellular signaling systems used by peptide GPCRs are similar to those used by all GPCRs, and are typically classified according to the G-protein they interact with and the second messenger system that is activated. For Gs-coupled GPCRs, activation of the G-protein Gs by receptor stimulates the downstream activation of adenylate cyclase and the production of cyclic AMP, while Gi-coupled receptors inhibit cAMP production. One of the key results of cAMP production is activation of protein kinase A. Gq-coupled receptors stimulate phospholipase C, releasing IP3 and diacylglycerol. IP3 binds to a receptor in the ER to cause the release of intracellular calcium, and the subsequent activation of protein kinase C, calmodulin-dependent pathways. In addition to these second messenger signaling systems for GPCRs, GPCR pathways exhibit crosstalk with other signaling pathways including tyrosine kinase growth factor receptors and map kinase pathways. Transactivation of either receptor tyrosine kinases like the EGF receptor or focal adhesion complexes can stimulate ras activation through the adaptor proteins Shc, Grb2 and Sos, and downstream Map kinases activating Erk1 and Erk2. Src kinases may also play an essential intermediary role in the activation of ras and map kinase pathways by GPCRs.
